Organism: Homo sapiens
Source: Rat Genome Database disease ontology annotations (part 2 of 2)
Evidence codes: EXP inferred from experiment; IAGP association of genotype and phenotype; ISO sequence orthology

Genes annotated directly, continued:
- MAP1B: IAGP from ClinVar PMID:25741868
- MAP2K1: IAGP from ClinVar PMID:12370306; IAGP from ClinVar PMID:17366577
- MAP2K2 (mitogen-activated protein kinase kinase 2): IAGP from ClinVar PMID:16439621; IAGP from ClinVar PMID:24033266
- MAP3K7: IAGP from ClinVar PMID:25741868
- MAPK10: IAGP from ClinVar PMID:25741868
- MAPK8IP3: IAGP from ClinVar PMID:25741868
- MARS1: IAGP from ClinVar PMID:24103465; IAGP from ClinVar PMID:25741868
- MARS2: IAGP from ClinVar PMID:25741868
- MAST1: IAGP from ClinVar PMID:25741868
- MBD5: IAGP from ClinVar; IAGP from ClinVar PMID:25741868
- MBOAT7: IAGP from ClinVar; IAGP from ClinVar PMID:25741868
- MECP2 (methyl-CpG binding protein 2): EXP from CTD PMID:19559301; IAGP from ClinVar PMID:10508514; IAGP from ClinVar PMID:10767337; 4 more
- MECR: IAGP from ClinVar PMID:17576681; IAGP from ClinVar PMID:25741868
- MED12: IAGP from ClinVar; IAGP from ClinVar PMID:25741868; IAGP from ClinVar PMID:28492532
- MED13L: IAGP from ClinVar; IAGP from ClinVar PMID:25741868
- MEF2C: IAGP from ClinVar PMID:25741868
- MEFV (MEFV innate immunity regulator, pyrin): IAGP from ClinVar PMID:10090880
- MEGF10: IAGP from ClinVar PMID:25741868
- MEGF8: IAGP from ClinVar PMID:25741868
- METTL23: IAGP from ClinVar; IAGP from ClinVar PMID:25741868
- MFN2: IAGP from ClinVar PMID:25741868
- MICOS13 (mitochondrial contact site and cristae organizing system subunit 13): IAGP from ClinVar PMID:25741868
- MICU1: IAGP from ClinVar PMID:25741868
- MIPEP: IAGP from ClinVar PMID:24033266; IAGP from ClinVar PMID:25741868; IAGP from ClinVar PMID:27799064
- MKS1: IAGP from ClinVar PMID:18327255; IAGP from ClinVar PMID:25741868
- MLYCD: IAGP from ClinVar PMID:28492532
- MME: IAGP from ClinVar PMID:25741868
- MMGT1: IAGP from ClinVar PMID:25741868
- MOCS1: IAGP from ClinVar PMID:25741868
- MOCS2: IAGP from ClinVar PMID:10053004
- MORC2: IAGP from ClinVar PMID:25741868
- MPV17: IAGP from ClinVar PMID:23714749
- MPZ (myelin protein zero): IAGP from ClinVar PMID:10093067
- MRTFB: IAGP from ClinVar; IAGP from ClinVar PMID:25741868
- MSH2: IAGP from ClinVar PMID:25741868
- MSL3: IAGP from ClinVar PMID:25741868
- MT-ATP6: IAGP from ClinVar; IAGP from ClinVar PMID:27450679
- MT-ND4: IAGP from ClinVar; IAGP from ClinVar PMID:10976107
- MT-ND5: IAGP from ClinVar PMID:18977334
- MT-TA: IAGP from ClinVar PMID:31965079
- MT-TL1: IAGP from ClinVar PMID:10799437; IAGP from ClinVar PMID:12729737
- MT-TL2: IAGP from ClinVar PMID:21882289
- MT-TP: IAGP from ClinVar PMID:31965079
- MT-TS1: IAGP from ClinVar PMID:10094190
- MT-TT: IAGP from ClinVar PMID:1379415; IAGP from ClinVar PMID:31965079
- MT-TW: IAGP from ClinVar PMID:31965079
- MT-TY: IAGP from ClinVar PMID:11071502
- MTFMT: IAGP from ClinVar PMID:21907147; IAGP from ClinVar PMID:25741868
- MTM1 (myotubularin 1): IAGP from ClinVar PMID:25741868
- MTOR: IAGP from ClinVar; IAGP from ClinVar PMID:23636326; IAGP from ClinVar PMID:25741868; 1 more
- MYBPC1 (myosin binding protein C1): IAGP from ClinVar PMID:25741868
- MYCBP2: IAGP from ClinVar PMID:25741868
- MYCN: IAGP from ClinVar PMID:25741868
- MYH3: IAGP from ClinVar PMID:25741868
- MYH6: IAGP from ClinVar PMID:25741868
- MYH7: IAGP from ClinVar; IAGP from ClinVar PMID:10862102; IAGP from ClinVar PMID:25741868
- MYH9: IAGP from ClinVar; IAGP from ClinVar PMID:25741868
- MYMK: IAGP from ClinVar PMID:25741868
- MYO15A: IAGP from ClinVar PMID:24033266
- MYO18B (myosin XVIIIB): IAGP from ClinVar PMID:25741868; IAGP from ClinVar PMID:28492532
- MYO7A (myosin VIIA): IAGP from ClinVar PMID:25741868
- MYPN: IAGP from ClinVar PMID:25741868
- MYT1L: IAGP from ClinVar; IAGP from ClinVar PMID:25741868
- NAA10: IAGP from ClinVar PMID:25099252
- NAA15: IAGP from ClinVar; IAGP from ClinVar PMID:25741868
- NALCN: IAGP from ClinVar; IAGP from ClinVar PMID:25683120; IAGP from ClinVar PMID:25741868; 1 more
- NARS2: IAGP from ClinVar PMID:25741868
- NAV2: IAGP from ClinVar PMID:25741868
- NAXD: IAGP from ClinVar PMID:25741868
- NBEA: IAGP from ClinVar PMID:25741868
- NDUFA10: IAGP from ClinVar PMID:25741868
- NDUFAF7: IAGP from ClinVar PMID:25741868
- NDUFS1 (NADH:ubiquinone oxidoreductase core subunit S1): IAGP from ClinVar PMID:11349233; IAGP from ClinVar PMID:25741868
- NDUFS4 (NADH:ubiquinone oxidoreductase subunit S4): IAGP from ClinVar PMID:28492532
- NDUFV1: IAGP from ClinVar PMID:10080174; IAGP from ClinVar PMID:23631824
- NEB: IAGP from ClinVar PMID:25741868
- NEDD4L: IAGP from ClinVar PMID:25741868
- NEK1: IAGP from ClinVar PMID:25741868
- NEXMIF: IAGP from ClinVar; IAGP from ClinVar PMID:25741868; IAGP from ClinVar PMID:28492532
- NF1: IAGP from ClinVar; IAGP from ClinVar PMID:10336779; IAGP from ClinVar PMID:10712197
- NFIA: IAGP from ClinVar PMID:25741868
- NFIX: IAGP from ClinVar PMID:25741868
- NGLY1: IAGP from ClinVar PMID:16199547; IAGP from ClinVar PMID:25741868; IAGP from ClinVar PMID:28492532
- NIPBL: IAGP from ClinVar PMID:15146185; IAGP from ClinVar PMID:25741868
- NONO: IAGP from ClinVar PMID:25741868
- NOTCH1: IAGP from ClinVar; IAGP from ClinVar PMID:18593716; IAGP from ClinVar PMID:28492532
- NRAS: IAGP from ClinVar PMID:25741868
- NRXN1: IAGP from ClinVar PMID:25741868
- NRXN2: IAGP from ClinVar PMID:25741868
- NSD1: IAGP from ClinVar; IAGP from ClinVar PMID:18414213; IAGP from ClinVar PMID:25741868
- NSD2: IAGP from ClinVar; IAGP from ClinVar PMID:25741868
- NTRK1: IAGP from ClinVar PMID:10982191
- NUBPL: IAGP from ClinVar; IAGP from ClinVar PMID:25741868
- NUS1: IAGP from ClinVar PMID:25741868
- OBSL1: IAGP from ClinVar PMID:25741868
- OCA2: IAGP from ClinVar PMID:25741868
- OCRL: IAGP from ClinVar PMID:21031565; IAGP from ClinVar PMID:25741868
- ODAD3: IAGP from ClinVar PMID:25192045
- OGT: IAGP from ClinVar PMID:12724313; IAGP from ClinVar PMID:25741868
- OPA3: IAGP from ClinVar PMID:25741868
- OPHN1: IAGP from ClinVar; IAGP from ClinVar PMID:25741868
- ORC1: IAGP from ClinVar PMID:25741868
- OSGEP: IAGP from ClinVar PMID:25741868
- OTOG: IAGP from ClinVar PMID:25741868
- OXCT1: IAGP from ClinVar PMID:25741868
- PACS1: IAGP from ClinVar PMID:28492532
- PADI3: IAGP from ClinVar PMID:25741868
- PAFAH1B1: IAGP from ClinVar; IAGP from ClinVar PMID:10441340; IAGP from ClinVar PMID:25741868
- PAH: IAGP from ClinVar PMID:10394930; IAGP from ClinVar PMID:10479481; IAGP from ClinVar PMID:11486900
- PAK1: IAGP from ClinVar PMID:25741868
- PAK3: IAGP from ClinVar PMID:25741868
- PCDH19: IAGP from ClinVar; IAGP from ClinVar PMID:21053371
- PCGF2: IAGP from ClinVar PMID:25533962
- PCLO: IAGP from ClinVar; IAGP from ClinVar PMID:25741868
- PDCD10: IAGP from ClinVar PMID:15543491
- PDE6A: IAGP from ClinVar PMID:22128245
- PDHA1: IAGP from ClinVar PMID:10679936; IAGP from ClinVar PMID:21914562; IAGP from ClinVar PMID:23021068; 1 more
- PDHX: IAGP from ClinVar PMID:28492532
- PEPD (peptidase D): IAGP from ClinVar PMID:12384772; IAGP from ClinVar PMID:28492532
- PEX10: IAGP from ClinVar PMID:25741868
- PEX2: IAGP from ClinVar PMID:10528859
- PEX6: IAGP from ClinVar PMID:15542397; IAGP from ClinVar PMID:19877282; IAGP from ClinVar PMID:25741868; 1 more
- PGAP1 (post-GPI attachment to proteins inositol deacylase 1): IAGP from ClinVar PMID:25741868
- PGAP2: IAGP from ClinVar; IAGP from ClinVar PMID:25741868
- PGK1: IAGP from ClinVar PMID:25741868
- PGM1: IAGP from ClinVar PMID:19625727
- PHACTR1 (phosphatase and actin regulator 1): IAGP from ClinVar PMID:25741868
- PHIP: IAGP from ClinVar; IAGP from ClinVar PMID:16199547; IAGP from ClinVar PMID:25741868
- PHKA2: IAGP from ClinVar PMID:10330341
- PIEZO2: IAGP from ClinVar; IAGP from ClinVar PMID:25741868
- PIGB: IAGP from ClinVar PMID:25741868
- PIGN: IAGP from ClinVar PMID:17576681; IAGP from ClinVar PMID:24253414; IAGP from ClinVar PMID:25741868
- PIGO: IAGP from ClinVar PMID:22683086; IAGP from ClinVar PMID:25741868; IAGP from ClinVar PMID:28492532
- PIGT: IAGP from ClinVar PMID:24906948; IAGP from ClinVar PMID:25741868
- PIK3CA: IAGP from ClinVar; IAGP from ClinVar PMID:22729224; IAGP from ClinVar PMID:25741868; 2 more
- PIK3R2: IAGP from ClinVar PMID:28492532
- PITRM1: IAGP from ClinVar PMID:25741868
- PITX2: IAGP from ClinVar PMID:28492532
- PKHD1: IAGP from ClinVar PMID:25741868
- PLA2G6: IAGP from ClinVar PMID:18414213; IAGP from ClinVar PMID:19138334; IAGP from ClinVar PMID:25741868; 1 more
- PLEC: IAGP from ClinVar; IAGP from ClinVar PMID:25741868
- PLEKHG5: IAGP from ClinVar PMID:25741868; IAGP from ClinVar PMID:28492532
- PLOD1: IAGP from ClinVar PMID:10874315; IAGP from ClinVar PMID:25741868
- PMM2: IAGP from ClinVar PMID:10386614; IAGP from ClinVar PMID:10527672; IAGP from ClinVar PMID:25741868; 1 more
- PMP22: IAGP from ClinVar PMID:10399754; IAGP from ClinVar PMID:26467025
- PNKP: IAGP from ClinVar PMID:10446192; IAGP from ClinVar PMID:17576681; IAGP from ClinVar PMID:20118933; 1 more
- PNPLA1: IAGP from ClinVar PMID:25741868
- PNPO: IAGP from ClinVar PMID:28492532
- PNPT1: IAGP from ClinVar PMID:11080643; IAGP from ClinVar PMID:24088041; IAGP from ClinVar PMID:25741868
- POGLUT1: IAGP from ClinVar PMID:28492532
- POGZ: IAGP from ClinVar PMID:25741868
- POLG: IAGP from ClinVar; IAGP from ClinVar PMID:11555352; IAGP from ClinVar PMID:12210792; 5 more
- POLR3A: IAGP from ClinVar PMID:25741868
- POLR3B: IAGP from ClinVar; IAGP from ClinVar PMID:25741868
- POLR3H: IAGP from ClinVar PMID:25741868
- POMT2: IAGP from ClinVar; IAGP from ClinVar PMID:28492532
- POU3F3: IAGP from ClinVar; IAGP from ClinVar PMID:31303265
- PPFIA3: IAGP from ClinVar; IAGP from ClinVar PMID:25741868
- PPM1D: IAGP from ClinVar PMID:25741868
- PPP1CB (protein phosphatase 1 catalytic subunit beta): IAGP from ClinVar PMID:25741868
- PPP2R1A: IAGP from ClinVar PMID:25741868; IAGP from ClinVar PMID:28492532
- PPP2R5C: IAGP from ClinVar PMID:25741868
- PPP2R5D: IAGP from ClinVar; IAGP from ClinVar PMID:25533962; IAGP from ClinVar PMID:25741868
- PPRC1 (PPARG related coactivator 1): IAGP from ClinVar PMID:25741868
- PPT1: IAGP from ClinVar PMID:10191107
- PRICKLE1: IAGP from ClinVar PMID:25741868
- PRICKLE2 (prickle planar cell polarity protein 2): IAGP from ClinVar PMID:25741868
- PRKACB: IAGP from ClinVar PMID:25741868
- PRKAR1A: IAGP from ClinVar PMID:21651393
- PRKCZ: IAGP from ClinVar PMID:25741868
- PRKN: IAGP from ClinVar PMID:19404257
- PRMT7: IAGP from ClinVar PMID:16199547; IAGP from ClinVar PMID:25741868
- PRUNE1: IAGP from ClinVar PMID:25741868
- PSMB9: IAGP from ClinVar PMID:25741868
- PSMC5 (proteasome 26S subunit, ATPase 5): IAGP from ClinVar PMID:25741868
- PSMD12: IAGP from ClinVar PMID:25741868
- PTCH1: IAGP from ClinVar PMID:16301862; IAGP from ClinVar PMID:25741868
- PTEN: IAGP from ClinVar PMID:10555148; IAGP from ClinVar PMID:10866302; IAGP from ClinVar PMID:21194675; 2 more
- PTPN11: IAGP from ClinVar PMID:11992261; IAGP from ClinVar PMID:15520399
- PTS: IAGP from ClinVar PMID:10585341
- PUF60: IAGP from ClinVar; IAGP from ClinVar PMID:25741868
- PURA: IAGP from ClinVar; IAGP from ClinVar PMID:25439098; IAGP from ClinVar PMID:25741868; 1 more
- PUS7: IAGP from ClinVar PMID:25741868
- PYCR1: IAGP from ClinVar PMID:19648921
- PYROXD1: IAGP from ClinVar PMID:28492532
- QARS1: IAGP from ClinVar PMID:24656866
- QRICH1: IAGP from ClinVar PMID:25741868
- RAB39B: IAGP from ClinVar PMID:25741868
- RAB5B: IAGP from ClinVar PMID:25741868
- RAB5C: IAGP from ClinVar PMID:25741868
- RAC1: IAGP from ClinVar; IAGP from ClinVar PMID:25741868
- RAC3: IAGP from ClinVar PMID:25741868
- RAD51: IAGP from ClinVar PMID:25741868
- RAF1 (Raf-1 proto-oncogene, serine/threonine kinase): IAGP from ClinVar PMID:25741868
- RAI1: IAGP from ClinVar PMID:25741868
- RECQL4: IAGP from ClinVar PMID:12734318
- RET: IAGP from ClinVar; IAGP from ClinVar PMID:15844786
- RFX3: IAGP from ClinVar PMID:25741868
- RMND1 (required for meiotic nuclear division 1 homolog): IAGP from ClinVar PMID:25741868; IAGP from ClinVar PMID:28492532
- RNASEH2A: IAGP from ClinVar PMID:17846997; IAGP from ClinVar PMID:21454563; IAGP from ClinVar PMID:25741868
- RNASEH2B: IAGP from ClinVar PMID:16845400
- RNF2: IAGP from ClinVar PMID:25741868
- RNF43: IAGP from ClinVar PMID:25741868
- RNU6ATAC: IAGP from ClinVar PMID:25741868
- RPGRIP1L: IAGP from ClinVar PMID:28492532
- RPS6KA3: IAGP from ClinVar PMID:10094187; IAGP from ClinVar PMID:16199547; IAGP from ClinVar PMID:25741868
- RRM2B: EXP from CTD PMID:19138848; IAGP from ClinVar PMID:25741868
- RSPH4A: IAGP from ClinVar PMID:16199547
- RSPRY1: IAGP from ClinVar PMID:25741868
- RTN2 (reticulon 2): IAGP from ClinVar PMID:25741868
- RUSC2: IAGP from ClinVar PMID:25741868
- RYR1: IAGP from ClinVar PMID:16199547; IAGP from ClinVar PMID:18253926; IAGP from ClinVar PMID:18414213; 3 more
- RYR3: IAGP from ClinVar; IAGP from ClinVar PMID:25741868; IAGP from ClinVar PMID:28492532
- SACS: IAGP from ClinVar PMID:18465152; IAGP from ClinVar PMID:25741868
- SAMD9: IAGP from ClinVar PMID:25741868
- SAMD9L: IAGP from ClinVar PMID:25741868
- SARS2: IAGP from ClinVar PMID:17576681; IAGP from ClinVar PMID:25741868
- SART3: IAGP from ClinVar PMID:37296101
- SATB2: IAGP from ClinVar; IAGP from ClinVar PMID:25356970
- SBDS: IAGP from ClinVar PMID:12496757
- SCN11A: IAGP from ClinVar PMID:16199547; IAGP from ClinVar PMID:25741868
- SCN1A: IAGP from ClinVar PMID:16199547; IAGP from ClinVar PMID:25741868
- SCN1B (sodium voltage-gated channel beta subunit 1): IAGP from ClinVar PMID:25741868
- SCN2A: IAGP from ClinVar; IAGP from ClinVar PMID:22495306; IAGP from ClinVar PMID:23662938; 6 more
- SCN3A: IAGP from ClinVar PMID:25741868
- SCN4A: IAGP from ClinVar; IAGP from ClinVar PMID:1310898; IAGP from ClinVar PMID:15596759; 3 more
- SCN5A (sodium voltage-gated channel alpha subunit 5): IAGP from ClinVar PMID:15840476; IAGP from ClinVar PMID:19694019; IAGP from ClinVar PMID:24631775
- SCN8A: IAGP from ClinVar; IAGP from ClinVar PMID:24888894; IAGP from ClinVar PMID:25725044; 1 more
- SDHA: IAGP from ClinVar PMID:20484225; IAGP from ClinVar PMID:25741868; IAGP from ClinVar PMID:28492532
- SELENON: IAGP from ClinVar PMID:12192640
- SEPTIN9: IAGP from ClinVar PMID:16186812
- SETBP1: IAGP from ClinVar PMID:20436468
- SETD1A: IAGP from ClinVar PMID:25741868
- SETD2: IAGP from ClinVar PMID:22495309
- SETD5: IAGP from ClinVar; IAGP from ClinVar PMID:24680889; IAGP from ClinVar PMID:25741868
- SFTPC: IAGP from ClinVar PMID:25741868
- SGCE: IAGP from ClinVar PMID:25741868
- SGPL1: IAGP from ClinVar PMID:25741868
- SGSH: IAGP from ClinVar PMID:25741868
- SHANK2: IAGP from ClinVar PMID:25741868
- SHANK3: IAGP from ClinVar PMID:25188300
- SIM1 (SIM bHLH transcription factor 1): IAGP from ClinVar PMID:25741868
- SIN3A: IAGP from ClinVar PMID:25741868
- SKI: IAGP from ClinVar PMID:19114989; IAGP from ClinVar PMID:23023332
- SLC12A2: IAGP from ClinVar PMID:25741868
- SLC12A6: IAGP from ClinVar PMID:28492532
- SLC13A5: IAGP from ClinVar PMID:25741868
- SLC16A2 (solute carrier family 16 member 2): IAGP from ClinVar; IAGP from ClinVar PMID:20083155; IAGP from ClinVar PMID:25741868
- SLC17A5: IAGP from ClinVar PMID:24767253
- SLC18A2: IAGP from ClinVar PMID:25741868
- SLC19A3: IAGP from ClinVar PMID:23423671; IAGP from ClinVar PMID:25741868
- SLC1A4: IAGP from ClinVar PMID:25741868
- SLC25A12: IAGP from ClinVar PMID:28492532
- SLC25A26: IAGP from ClinVar PMID:26522469
- SLC25A4: IAGP from ClinVar PMID:25741868
- SLC25A46: IAGP from ClinVar PMID:25741868
- SLC26A3 (solute carrier family 26 member 3): IAGP from ClinVar PMID:16199547
- SLC2A1: IAGP from ClinVar PMID:21555602; IAGP from ClinVar PMID:25741868
- SLC2A10: IAGP from ClinVar PMID:17935213
- SLC35A2: IAGP from ClinVar PMID:25741868
- SLC38A8: IAGP from ClinVar PMID:25741868
- SLC39A8: IAGP from ClinVar PMID:25741868
- SLC45A2: IAGP from ClinVar PMID:14961451; IAGP from ClinVar PMID:25741868
- SLC52A3: IAGP from ClinVar; IAGP from ClinVar PMID:21512156
- SLC6A1: IAGP from ClinVar; IAGP from ClinVar PMID:22495306; IAGP from ClinVar PMID:25741868; 2 more
- SLC6A3: IAGP from ClinVar PMID:10889530
- SLC6A8: IAGP from ClinVar PMID:16199547; IAGP from ClinVar PMID:25741868
- SLC9A6 (solute carrier family 9 member A6): IAGP from ClinVar PMID:25741868
- SMAD3 (SMAD family member 3): IAGP from ClinVar PMID:25741868
- SMAD6: IAGP from ClinVar PMID:25741868
- SMARCA2: IAGP from ClinVar PMID:16738128
- SMARCA4: IAGP from ClinVar PMID:23929686; IAGP from ClinVar PMID:25741868
- SMARCB1: IAGP from ClinVar PMID:23906836
- SMC1A: IAGP from ClinVar; IAGP from ClinVar PMID:25741868
- SMN1 (survival of motor neuron 1, telomeric): IAGP from ClinVar PMID:17761649; IAGP from ClinVar PMID:18155522; IAGP from ClinVar PMID:24498607; 1 more
- SMPD1: IAGP from ClinVar PMID:12369017; IAGP from ClinVar PMID:15221801; IAGP from ClinVar PMID:22796693
- SMPD4: IAGP from ClinVar PMID:25741868
- SMS: IAGP from ClinVar; IAGP from ClinVar PMID:25741868
- SNAP25 (synaptosome associated protein 25): IAGP from ClinVar PMID:25741868
- SNX14: IAGP from ClinVar; IAGP from ClinVar PMID:25439728
- SNX27: IAGP from ClinVar PMID:28492532
- SON: IAGP from ClinVar; IAGP from ClinVar PMID:25741868
- SOS1: IAGP from ClinVar PMID:16267129; IAGP from ClinVar PMID:17143285; IAGP from ClinVar PMID:19020799; 1 more
- SOS2: IAGP from ClinVar PMID:28492532
- SOX11: IAGP from ClinVar PMID:25741868
- SOX4: IAGP from ClinVar PMID:25741868
- SOX5: IAGP from ClinVar PMID:25741868
- SP9: IAGP from ClinVar PMID:25741868
- SPAST: IAGP from ClinVar PMID:20932283
- SPG11: IAGP from ClinVar PMID:18079167; IAGP from ClinVar PMID:19105190; IAGP from ClinVar PMID:25741868
- SPG7: IAGP from ClinVar PMID:16534102
- SPOP: IAGP from ClinVar PMID:25741868
- SPTAN1: IAGP from ClinVar PMID:25741868; IAGP from ClinVar PMID:28492532
- SPTBN1: IAGP from ClinVar PMID:25741868
- SPTBN4: IAGP from ClinVar; IAGP from ClinVar PMID:25741868
- SRCAP: IAGP from ClinVar PMID:25741868
- SRGAP3: IAGP from ClinVar PMID:25741868
- SRRT: IAGP from ClinVar PMID:25741868
- ST3GAL5: IAGP from ClinVar PMID:25741868; IAGP from ClinVar PMID:28492532
- STAG2: IAGP from ClinVar PMID:28492532
- STING1 (stimulator of interferon response cGAMP interactor 1): IAGP from ClinVar PMID:25741868
- STRA6: IAGP from ClinVar PMID:19839040
- STXBP1: IAGP from ClinVar; IAGP from ClinVar PMID:18414213; IAGP from ClinVar PMID:20887364; 3 more
- SUCLA2: IAGP from ClinVar PMID:25741868
- SUCLG1: IAGP from ClinVar PMID:25741868
- SUCLG2: IAGP from ClinVar PMID:28492532
- SUGCT (succinyl-CoA:glutarate-CoA transferase): IAGP from ClinVar PMID:18925613
- SURF1: IAGP from ClinVar PMID:10443880; IAGP from ClinVar PMID:25741868; IAGP from ClinVar PMID:28492532
- SYN1 (synapsin I): IAGP from ClinVar; IAGP from ClinVar PMID:25741868
- SYNE1: IAGP from ClinVar PMID:25741868
- SYNE2: IAGP from ClinVar PMID:28492532
- SYT1: IAGP from ClinVar PMID:25741868
- SYT2 (synaptotagmin 2): IAGP from ClinVar PMID:25192047
- SYVN1: IAGP from ClinVar PMID:25741868
- TAB2: IAGP from ClinVar PMID:25741868
- TAOK1: IAGP from ClinVar PMID:25741868
- TAPT1: IAGP from ClinVar PMID:25741868
- TBC1D24: IAGP from ClinVar PMID:23526554
- TBCD: IAGP from ClinVar PMID:25741868
- TBCK: IAGP from ClinVar PMID:16199547; IAGP from ClinVar PMID:25741868
- TBL1XR1: IAGP from ClinVar PMID:35101336
- TBP: IAGP from ClinVar PMID:25741868
- TBR1: IAGP from ClinVar PMID:25741868
- TBX19 (T-box transcription factor 19): IAGP from ClinVar PMID:25741868
- TCF12: IAGP from ClinVar; IAGP from ClinVar PMID:23354436
- TCF20: IAGP from ClinVar; IAGP from ClinVar PMID:25741868
- TCF4: IAGP from ClinVar; IAGP from ClinVar PMID:16199547; IAGP from ClinVar PMID:18414213; 1 more
- TERT: IAGP from ClinVar PMID:28492532
- TET3: IAGP from ClinVar PMID:25741868; IAGP from ClinVar PMID:31928709
- TFG: IAGP from ClinVar PMID:23479643
- TGFBR2: IAGP from ClinVar PMID:25741868
- TH: IAGP from ClinVar PMID:20056467; IAGP from ClinVar PMID:25741868
- TLK2: IAGP from ClinVar PMID:25741868; IAGP from ClinVar PMID:28492532
- TMCO1: IAGP from ClinVar PMID:20018682
- TMEM184B: IAGP from ClinVar PMID:25741868
- TMEM67: IAGP from ClinVar PMID:19466712; IAGP from ClinVar PMID:25741868
- TMEM70: IAGP from ClinVar PMID:17576681
- TNFRSF13B: IAGP from ClinVar PMID:17697196
- TNNI3: IAGP from ClinVar PMID:20031618
- TNRC6B: IAGP from ClinVar; IAGP from ClinVar PMID:25741868
- TNXB: IAGP from ClinVar PMID:11642233; IAGP from ClinVar PMID:25741868
- TOGARAM1 (TOG array regulator of axonemal microtubules 1): IAGP from ClinVar PMID:32453716
- TOMM7: IAGP from ClinVar; IAGP from ClinVar PMID:36299998
- TOMM70: IAGP from ClinVar PMID:25741868
- TOR1A: IAGP from ClinVar PMID:25741868
- TPK1: IAGP from ClinVar PMID:25741868
- TPM2: IAGP from ClinVar PMID:28492532
- TPM3: IAGP from ClinVar PMID:12467750; IAGP from ClinVar PMID:25741868
- TPP1 (tripeptidyl peptidase 1): IAGP from ClinVar PMID:10330339; IAGP from ClinVar PMID:25741868
- TRA2B (transformer 2 beta homolog): IAGP from ClinVar PMID:25741868
- TRAF3: IAGP from ClinVar PMID:28492532
- TRAF7: IAGP from ClinVar PMID:25741868
- TRAPPC9: IAGP from ClinVar PMID:25741868
- TRIM8: IAGP from ClinVar PMID:25741868
- TRIO: IAGP from ClinVar; IAGP from ClinVar PMID:25741868
- TRIOBP: IAGP from ClinVar PMID:24033266
- TRIP11: IAGP from ClinVar PMID:25741868
- TRIP12: IAGP from ClinVar; IAGP from ClinVar PMID:25741868
- TRMT1: IAGP from ClinVar PMID:25741868
- TRMU: IAGP from ClinVar PMID:19732863
- TRNT1: IAGP from ClinVar PMID:28492532
- TRPM3: IAGP from ClinVar PMID:25741868
- TRPM4: IAGP from ClinVar PMID:21887725
- TRPS1: IAGP from ClinVar PMID:11112658
- TRPV4: IAGP from ClinVar PMID:20037586; IAGP from ClinVar PMID:20037587; IAGP from ClinVar PMID:22675077; 1 more
- TRRAP: IAGP from ClinVar; IAGP from ClinVar PMID:25741868; IAGP from ClinVar PMID:28492532
- TSC2 (TSC complex subunit 2): IAGP from ClinVar PMID:25741868
- TSEN54 (tRNA splicing endonuclease subunit 54): IAGP from ClinVar PMID:15109492
- TSPEAR (thrombospondin type laminin G domain and EAR repeats): IAGP from ClinVar PMID:24033266
- TTN: IAGP from ClinVar PMID:17576681; IAGP from ClinVar PMID:22335739; IAGP from ClinVar PMID:25741868
- TUBA1A: IAGP from ClinVar; IAGP from ClinVar PMID:17218254; IAGP from ClinVar PMID:25741868
- TUBB: IAGP from ClinVar; IAGP from ClinVar PMID:25741868
- TUBB2A: IAGP from ClinVar PMID:25741868
- TUBB3: IAGP from ClinVar PMID:25741868
- TUBB4B: IAGP from ClinVar PMID:25741868
- TWIST1: IAGP from ClinVar PMID:10649491
- TYR: IAGP from ClinVar PMID:1429711; IAGP from ClinVar PMID:16907708
- UBE2A: IAGP from ClinVar; IAGP from ClinVar PMID:20412111; IAGP from ClinVar PMID:25741868
- UBE3A: IAGP from ClinVar PMID:25212744
- UBE3B: IAGP from ClinVar PMID:25741868
- UBE4A: IAGP from ClinVar PMID:25741868
- UGP2: IAGP from ClinVar PMID:25741868
- UMPS: IAGP from ClinVar PMID:25741868
- UNC45B: IAGP from ClinVar PMID:12356907
- UNC80: IAGP from ClinVar PMID:16199547
- UPF3B: IAGP from ClinVar PMID:16199547
- USH1C: IAGP from ClinVar PMID:10973247
- USH2A: IAGP from ClinVar PMID:10729113; IAGP from ClinVar PMID:17085681
- USP9X: IAGP from ClinVar; IAGP from ClinVar PMID:24607389; IAGP from ClinVar PMID:25741868; 1 more
- VARS1: IAGP from ClinVar PMID:25741868
- VARS2: IAGP from ClinVar PMID:12345; IAGP from ClinVar PMID:25741868
- VLDLR: IAGP from ClinVar; IAGP from ClinVar PMID:25741868
- VPS13A: IAGP from ClinVar PMID:25741868
- VPS13B: IAGP from ClinVar; IAGP from ClinVar PMID:15141358; IAGP from ClinVar PMID:25741868
- VPS4A: IAGP from ClinVar PMID:25741868
- VRK1: IAGP from ClinVar PMID:19646678
- WAC: IAGP from ClinVar; IAGP from ClinVar PMID:25741868
- WDR20: IAGP from ClinVar PMID:25741868
- WDR37 (WD repeat domain 37): IAGP from ClinVar PMID:25741868
- WDR44: IAGP from ClinVar PMID:25741868
- WFS1: IAGP from ClinVar PMID:22662265; IAGP from ClinVar PMID:28492532
- WWC3: IAGP from ClinVar PMID:25741868
- WWOX: IAGP from ClinVar PMID:25741868; IAGP from ClinVar PMID:28492532
- YARS1: IAGP from ClinVar PMID:25741868
- YARS2: IAGP from ClinVar PMID:25741868
- YWHAE: IAGP from ClinVar PMID:25741868
- YWHAZ: IAGP from ClinVar PMID:25741868
- ZBTB20: IAGP from ClinVar; IAGP from ClinVar PMID:25741868
- ZBTB47: IAGP from ClinVar PMID:25741868
- ZC4H2 (zinc finger C4H2-type containing): IAGP from ClinVar PMID:25741868
- ZEB2 (zinc finger E-box binding homeobox 2): IAGP from ClinVar PMID:25741868
- ZFHX3: IAGP from ClinVar PMID:25741868
- ZFX: IAGP from ClinVar PMID:25741868
- ZMYM3: IAGP from ClinVar PMID:24721225
- ZMYND11: IAGP from ClinVar PMID:25217958
- ZNF142 (zinc finger protein 142): IAGP from ClinVar PMID:25741868
- ZNF292: IAGP from ClinVar; IAGP from ClinVar PMID:25741868
- ZNF592: IAGP from ClinVar PMID:25741868
- ZSWIM6: IAGP from ClinVar PMID:25741868

Genes annotated directly: IAGP from ClinVar (105):
AFG2B, ANK3, AP1S2, ATP10B, ATP2B1, ATXN2, BAZ2B, BCAP31, BRPF1, CACHD1, CHD2, CNOT3, CPT1A, DHX9, DMAP1, DSE, EARS2, EEF2, EFTUD2, EIF2S3, EIF4A2, EIF5A, FERRY3, GAN, GATA2,
GNAI1, GRIN2D, GYS2, HNMT, HSPB1, KCNK3, KCNK9, KIAA1210, LAS1L, LRPPRC, MACF1, MAF, MFN1, MMUT, MPP4, MT-CYB, MUC4, MYH15, MYL10, MYLK, MYO3A, MYO9A, NAA30, NCKAP1, NDUFA12,
NET1, NOTCH3, NRXN3, NSUN2, OFD1, OXA1L, PAPSS1, PC, PDE10A, PDZD4, PHF8, PIBF1, PLXNB3, PORCN, PQBP1, PREX2, PRKCE, PRPS1, PRR12, PTCHD1, PUM1, RAD54L2, RALGAPA1, RERE, RPH3A,
RPL10, RPL11, RPS23, RPS6KC1, RUBCN, SENP7, SETD1B, SIRT5, SLC6A2, SMARCA5, SMARCC2, SNRNP200, STAT1, STS, SYT12, TAF1, TBX1, TCOF1, TGFB2, TOPORS, TRMT10C, TSC1, TUBB4A, USP7, WDR45,
WDR81, ZBTB18, ZDHHC9, ZIC1, ZNF865

Further genes annotated to more specific terms (67):
FOXC1, LRRK1, SOD1, WBP4, SPEN, C18orf32, VHL, RNU4-2, PREPL, ZNF407, TSFM, EEF1D, PSMB1, PGM2L1, PPM1B, RBL2, ADARB1, POLR2A, ANKRD44, PPP1R21, DDB1, CCDC8, TSEN2, CDK8, TAF6,
GATM, HDAC4, PHKB, PHKA1, CPSF3, CAMKMT, SEL1L, POU4F1, GRM7, PIGA, PHKG2, NTNG2, ANAPC7, NAA20, ABCC9, TBCE, CUL7, PIGQ, CTBP1, AP1G1, SPAG1, IARS1, OTUD7A, GSX2, FBXW7,
DCPS, H4C3, SLC3A1, PIGK, GOLGA2, SVBP, CCDC88A, VAMP2, KCTD1, PKD1, TCF3, FILIP1, TNPO2, PGBD5, MADD, FAM13A, DAGLA

Disease: Muscle Hypotonia
A diminution of the skeletal muscle tone marked by a diminished resistance to passive stretching.
Identifier: DOID:9005603
Synonyms: Decreased Muscle Tone; Flaccid Muscle Tone; Floppy Muscle; Floppy Muscles; Hypomyotonia; Hypotonia
Parent terms: is a Neuromuscular Manifestations
Child terms with annotated genes: glycogen storage disease IX (4); Allan-Herndon-Dudley syndrome (1); Birk-Barel syndrome (2); neurodevelopmental disorder with microcephaly, absent speech, and hypotonia (1); 3-M syndrome (3); hypotonia-cystinuria syndrome (4); Brunet-Wagner neurodevelopmental syndrome (1); neuronal ceroid lipofuscinosis 15 (1); ReNU syndrome (1); neurodevelopmental disorder with hypotonia, stereotypic hand movements, and impaired language (2); developmental delay, hypotonia, and impaired language (1); neurodevelopmental disorder with hypotonia, language delay, and skeletal defects with or without seizures (2); intellectual disability and myopathy syndrome (1); Ferguson-Bonni neurodevelopmental syndrome (1); neurodevelopmental disorder with seizures, hypotonia, and variable spasticity (1); neurodevelopmental disorder with hypotonia, poor growth, dysmorphic facies, and agammaglobulinemia (1); neurodevelopmental disorder with thin corpus callosum, hypotonia, and absent language (1); multiple congenital anomalies-hypotonia-seizures syndrome (4); congenital limbs-face contractures-hypotonia-developmental delay syndrome (2); osteosclerotic metaphyseal dysplasia (1); DeSanto-Shinawi syndrome (1); hypotonia, ataxia, and delayed development syndrome (1); autosomal recessive intellectual developmental disorder 73 (1); intellectual developmental disorder with hypotonia, impaired speech, and dysmorphic facies (1); neonatal lethal pontocerebellar hypoplasia, hypotonia, and respiratory insufficiency syndrome (1); Joubert syndrome 10 (3); Joubert syndrome 3 (1); Joubert syndrome 5 (1); fumarase deficiency (1); combined oxidative phosphorylation deficiency 3 (1); scalp-ear-nipple syndrome (1); Cohen syndrome (2); FG syndrome (3); De Hauwere syndrome (2); NEURODEVELOPMENTAL DISORDER WITH HYPOTONIA, SEIZURES, AND ABSENT LANGUAGE (3); SPASTIC TETRAPLEGIA AND AXIAL HYPOTONIA, PROGRESSIVE (1); USMANI-RIAZUDDIN SYNDROME, AUTOSOMAL DOMINANT (1); NEURODEVELOPMENTAL DISORDER WITH HYPOTONIA AND VARIABLE INTELLECTUAL AND BEHAVIORAL ABNORMALITIES (3); Neurodevelopmental Disorder with Hypotonia and Cerebellar Atrophy, with or without Seizures (1); NEURODEVELOPMENTAL DISORDER WITH HYPOTONIA AND DYSMORPHIC FACIES (1); Infantile Hypotonia with Psychomotor Retardation (4); NEURODEVELOPMENTAL DISORDER WITH HYPOTONIA, NEONATAL RESPIRATORY INSUFFICIENCY, AND THERMODYSREGULATION (1); INTELLECTUAL DEVELOPMENTAL DISORDER WITH HYPOTONIA AND BEHAVIORAL ABNORMALITIES (1); Developmental Delay with Hypotonia, Myopathy, and Brain Abnormalities (1); GROWTH RETARDATION, INTELLECTUAL DEVELOPMENTAL DISORDER, HYPOTONIA, AND HEPATOPATHY (1); NEURODEVELOPMENTAL DISORDER WITH HYPOTONIA, IMPAIRED SPEECH, AND BEHAVIORAL ABNORMALITIES (1); NEURODEVELOPMENTAL DISORDER WITH MICROCEPHALY, HYPOTONIA, AND ABSENT LANGUAGE (1); NEURODEVELOPMENTAL DISORDER WITH HYPOTONIA, FACIAL DYSMORPHISM, AND BRAIN ABNORMALITIES (1); Neurodevelopmental Disorder with Impaired Intellectual Development, Hypotonia, and Ataxia (1); SHORT STATURE, IMPAIRED INTELLECTUAL DEVELOPMENT, MICROCEPHALY, HYPOTONIA, AND OCULAR ANOMALIES (1); Al-Raqad Syndrome (1); Glycosylphosphatidylinositol Biosynthesis Defect 25 (1); Au-Kline Syndrome (4); Neurodevelopmental Disorder with Hypotonia, Dysmorphic Facies, and Skin Abnormalities (1); DEVELOPMENTAL DELAY, HYPOTONIA, MUSCULOSKELETAL DEFECTS, AND BEHAVIORAL ABNORMALITIES (1); NEURODEVELOPMENTAL DISORDER WITH HYPOTONIA AND GROSS MOTOR AND SPEECH DELAY (1); Snijders Blok-Fisher Syndrome (1); WHITE-KERNOHAN SYNDROME (1); Alazami-Yuan Syndrome (1); NEURODEVELOPMENTAL DISORDER WITH DYSMORPHIC FACIES, IMPAIRED SPEECH, AND HYPOTONIA (1)
